Organism: Mus musculus
Source: Alliance of Genome Resources curated wild-type expression
Aspect: anatomical structure

Genes expressed here (5):
- Shh (sonic hedgehog signaling molecule): (TS23, RNA in situ) PMID:33530552
- Nphp1 (nephronophthisis 1 (juvenile) homolog (human)): (TS21, RNA in situ)
- Tgfbi (transforming growth factor, beta induced): (TS21, RNA in situ)
- Nfib (nuclear factor I/B): (TS23, RNA in situ)
- Tgm5 (transglutaminase 5): (TS21, RNA in situ)

Structure: epithelium of nephric duct of female
Identifier: EMAPA:28949
Parent terms: is a female reproductive system epithelium; part of nephric duct of female
